# WAY-605337

Organism: Homo sapiens
Source: Probes & Drugs

Targets (23):
- ALDH1A1 (aldehyde dehydrogenase 1 family member A1): biochemical pActivity 4.6
- AMPC: biochemical pActivity 4.4
- APBA1 (amyloid beta precursor protein binding family A member 1): biochemical pActivity 5.38
- BLM (BLM RecQ like helicase): biochemical pActivity 5.02
- CACNA1B (calcium voltage-gated channel subunit alpha1 B): biochemical pActivity 5.38
- FBXO3 (F-box protein 3): biochemical pActivity 4.75
- GAA (alpha glucosidase): biochemical pActivity 4.25
- HPGD (15-hydroxyprostaglandin dehydrogenase): biochemical pActivity 4.6
- KDM4E (lysine demethylase 4E): biochemical pActivity 4.6
- KMT2A (lysine methyltransferase 2A): biochemical pActivity 4.5
- L3MBTL1 (L3MBTL histone methyl-lysine binding protein 1): biochemical pActivity 5.05
- MAPT (microtubule associated protein tau): biochemical pActivity 4.85
- MCL1 (MCL1 apoptosis regulator, BCL2 family member): biochemical pActivity 5.4; cellular pActivity 5.17
- MEN1 (menin 1): biochemical pActivity 4.55
- NR4A1 (nuclear receptor subfamily 4 group A member 1): biochemical pActivity 4.92
- PKM (pyruvate kinase M1/2): biochemical pActivity 4.8
- POLB (DNA polymerase beta): biochemical pActivity 5.5
- RECQL (RecQ like helicase): biochemical pActivity 4.9
- SAE1 (SUMO1 activating enzyme subunit 1): biochemical pActivity 5.71
- TDP1 (tyrosyl-DNA phosphodiesterase 1): biochemical pActivity 4.9
- TGR: biochemical pActivity 5.3
- UBA2 (ubiquitin like modifier activating enzyme 2): biochemical pActivity 5.71
- UBE2I (ubiquitin conjugating enzyme E2 I): biochemical pActivity 5.71
